# Prostate Adenocarcinoma

Organism: Homo sapiens
Source: Enrichr library GeDiPNet 2023
Set type: genes associated with a disease
Resource: http://gedipnet.bicnirrh.res.in/

Genes (33):
SMAD4 FANCA AR MAD1L1 PALB2 AXIN1 BRCA2 ERBB2 CNOT9 HDAC2 EGFR MYC CTNNB1 HRAS BRAF ATM CHEK2 MAP2K1 SPOP AURKA PTEN EPHB2 XPO1 FOXA1 KLF6
BRCA1 PPP2R1A IDH1 CDKN2A TP53 AKT1 PIK3CA MED12
